GO term: regulation of chromosome segregation
Species: Xenopus laevis
Database: Gene Ontology annotations
Description: Any process that modulates the frequency, rate or extent of chromosome segregation, the process in which genetic material, in the form of chromosomes, is organized and then physically separated and apportioned to two or more sets.
Identifier: GO:0051983
Parent terms: is a regulation of cell cycle process
Regulates: regulates chromosome segregation
Child terms with annotated genes: regulation of sister chromatid segregation (25); positive regulation of chromosome segregation (2); negative regulation of chromosome segregation (13); regulation of homologous chromosome segregation (1); regulation of chromosome separation (21)
Aspect: biological process
Evidence codes: ISS sequence or structural similarity

Genes annotated directly (2):
- ppp2r2d.S (protein phosphatase 2 regulatory subunit B, delta S homeolog): acts upstream of or within, ISS
- znf207.S (zinc finger protein 207 S homeolog): acts upstream of or within, ISS

Further genes annotated to more specific terms (25):
dusp1.S, cul3.L, tpr.S, zwilch.S, kntc1.L, anapc15.L, bub1b.L, aurkb.S, spdl1.S, fbxo5.S, dusp1.L, plk1.S, fbxo5.L, anapc4.L, zw10.L, ndc80.S, aurkb.L, cul3.S, cenpe.L, mad1l1.L, nsmce2.L, spdl1.L, hormad1.S, atm.L, bub1.L
